# Nktr

Organism: Mus musculus
Source: miEAA, NPInter mature

microRNAs (4):
- mmu-miR-122-5p
- mmu-miR-143-3p
- mmu-miR-152-3p
- mmu-miR-29b-3p
